# nuclear outer membrane

Organism: Caenorhabditis elegans
Source: Gene Ontology annotations
Aspect: cellular component
Evidence codes: EXP inferred from experiment; IDA direct assay; IEA electronic annotation

The outer, i.e. cytoplasm-facing, lipid bilayer of the nuclear envelope; continuous with the endoplasmic reticulum of the cell and sometimes studded with ribosomes.

Genes annotated directly (6):
- anc-1 (Calponin-homology (CH) domain-containing protein;KASH domain-containing protein;Nuclear anchorage protein 1): located in, EXP PMID:15773756; IEA
- C09B8.4 (Transmembrane protein 53): located in, IEA
- T10B11.5 (DUF1273 family protein): located in, IEA
- unc-83 (KASH domain-containing protein;Nuclear migration protein unc-83): located in, IDA PMID:16481402; IEA
- vps-34 (Phosphatidylinositol 3-kinase catalytic subunit type 3): located in, IDA PMID:11927551; IEA
- W08F4.3 (Sigma non-opioid intracellular receptor 1): located in, IEA

Identifier: GO:0005640
Synonyms: nucleus outer envelope; perinuclear membrane
Parent terms: is a nuclear membrane; is a organelle outer membrane; part of nuclear outer membrane-endoplasmic reticulum membrane network
